Hylomyscus alleni: curated Gene Ontology annotations
Source: UniProt-GOA
Evidence codes: ISS sequence or structural similarity

mitochondrial inner membrane (cellular component, GO:0005743)
- MT-CYB (Cytochrome b): located in, ISS
